translesion synthesis
Danio rerio, Gene Ontology annotations

The replication of damaged DNA by synthesis across a lesion in the template strand; a specialized DNA polymerase or replication complex inserts a defined nucleotide across from the lesion which allows DNA synthesis to continue beyond the lesion. This process can be mutagenic depending on the damaged nucleotide and the inserted nucleotide.

Identifier: GO:0019985
Synonyms: bypass DNA synthesis
Parent terms: is a DNA damage tolerance; is a DNA synthesis involved in DNA replication
Child terms with annotated genes: error-prone translesion synthesis (3)
Aspect: biological process
Evidence codes: IBA biological aspect of ancestor; IEA electronic annotation; ISS sequence or structural similarity

Genes annotated directly (6):
- dtl (denticleless E3 ubiquitin protein ligase adapter): involved in, ISS
- pcna (proliferating cell nuclear antigen): involved in, ISS; IBA
- primpol (primase and polymerase (DNA-directed)): involved in, ISS; IBA
- rev3l (REV3 like, DNA directed polymerase zeta catalytic subunit): involved in, IEA
- sprtn (SprT-like N-terminal domain): involved in, IBA
- vcp (valosin containing protein): involved in, ISS

Further genes annotated to more specific terms (2):
polh rev1
